# regulation of transforming growth factor beta receptor signaling pathway

Organism: Caenorhabditis elegans
Source: Gene Ontology annotations
Aspect: biological process
Evidence codes: IGI genetic interaction

Any process that modulates the frequency, rate or extent of activity of any TGF-beta receptor signaling pathway.

Genes annotated directly (1):
- sel-12 (Presenilin sel-12): involved in, IGI with daf-1 PMID:9716525

Further genes annotated to more specific terms (12):
- sma-10 (Leucine-rich repeats and immunoglobulin-like domains protein sma-10)
- sma-3 (Dwarfin sma-3)
- sma-6 (Serine/threonine-protein kinase receptor sma-6)
- dbl-1 (Protein dbl-1)
- ubh-1 (Ubiquitin carboxyl-terminal hydrolase)
- egl-4 (cGMP-dependent protein kinase;cGMP-dependent protein kinase egl-4)
- bra-1 (MYND-type domain-containing protein)
- sup-17 (Disintegrin and metalloproteinase domain-containing protein 10 homolog)
- tsp-12 (Tetraspanin-12)
- lon-2 (LONg)
- che-3 (Cytoplasmic dynein 2 heavy chain 1)
- daf-11 (Receptor-type guanylate cyclase daf-11;guanylate cyclase)

Identifier: GO:0017015
Synonyms: regulation of TGF-beta receptor signaling pathway; regulation of TGFbeta receptor signaling pathway; regulation of transforming growth factor beta receptor signalling pathway
Parent terms: is a regulation of transmembrane receptor protein serine/threonine kinase signaling pathway; is a regulation of cellular response to transforming growth factor beta stimulus
Regulates: regulates transforming growth factor beta receptor signaling pathway
Child terms with annotated genes: positive regulation of transforming growth factor beta receptor signaling pathway (8); negative regulation of transforming growth factor beta receptor signaling pathway (4)
